Organism: Gallus gallus
Source: Gene Ontology annotations
Aspect: biological process
Evidence codes: IEA electronic annotation

Genes annotated directly (2):
- DAB2IP (DAB2 interacting protein): involved in, IEA
- PHLPP1 (PH domain and leucine rich repeat protein phosphatase 1): involved in, IEA

Further genes annotated to more specific terms (17):
- A0A8V1AGZ7
- BMP2 (bone morphogenetic protein 2)
- BMP4 (bone morphogenetic protein 4)
- CYLD (CYLD lysine 63 deubiquitinase)
- DLG1 (discs large MAGUK scaffold protein 1)
- DUSP1 (dual specificity phosphatase 1)
- DUSP10 (dual specificity phosphatase 10)
- EZR (ezrin)
- GDF6 (growth differentiation factor 6)
- HAND2 (heart and neural crest derivatives expressed 2)
- MAP3K4 (mitogen-activated protein kinase kinase kinase 4)
- MFHAS1 (malignant fibrous histiocytoma amplified sequence 1)
- PTPN22 (protein tyrosine phosphatase non-receptor type 22)
- RELL1 (RELT like 1)
- RELL2 (RELT like 2)
- STK39 (serine/threonine kinase 39)
- ZC3H12A (zinc finger CCCH-type containing 12A)

GO term: regulation of p38MAPK cascade
Any process that modulates the frequency, rate or extent of p38MAPK cascade.
Identifier: GO:1900744
Synonyms: regulation of p38 cascade; regulation of p38 MAPK cascade
Parent terms: is a regulation of MAPK cascade
Regulates: regulates p38MAPK cascade
Child terms with annotated genes: positive regulation of p38MAPK cascade (11); negative regulation of p38MAPK cascade (6)
